# cranial ganglion formation

Organism: Gallus gallus
Source: Gene Ontology annotations
Aspect: biological process
Evidence codes: IMP mutant phenotype

The process that gives rise to a cranial ganglion. This process pertains to the initial formation of a structure from unspecified parts.

Genes annotated directly (1):
- IGF1 (insulin like growth factor 1): involved in, IMP PMID:14550788

Further genes annotated to more specific terms (2):
- CDH2 (cadherin 2)
- CTNNA2 (catenin alpha 2)

Identifier: GO:0061560
Parent terms: is a ganglion formation; part of cranial ganglion morphogenesis
Child terms with annotated genes: trigeminal ganglion formation (2)
